RICOLINOSTAT
Homo sapiens, Probes & Drugs

Targets (10):
- HDAC1 (histone deacetylase 1): inhibitor; biochemical pActivity 7.24; cellular pActivity 7.16
- HDAC10 (histone deacetylase 10): biochemical pActivity 6.8; cellular pActivity 5.8
- HDAC2 (histone deacetylase 2): inhibitor; biochemical pActivity 7.32; cellular pActivity 7.18
- HDAC3 (histone deacetylase 3): inhibitor; biochemical pActivity 7.29; cellular pActivity 7.84
- HDAC4 (histone deacetylase 4): biochemical pActivity 5.16; cellular pActivity 5.16
- HDAC5 (histone deacetylase 5): biochemical pActivity 5.3; cellular pActivity 5.3
- HDAC6 (histone deacetylase 6): inhibitor; biochemical pActivity 8.33; cellular pActivity 8.3; drug target
- HDAC7 (histone deacetylase 7): biochemical pActivity 5.85; cellular pActivity 5.85
- HDAC8 (histone deacetylase 8): inhibitor; biochemical pActivity 7.0; cellular pActivity 6.61
- NCOR2 (nuclear receptor corepressor 2): cellular pActivity 7.36
